Organism: Drosophila melanogaster
Source: FlyBase phenotype annotations (phenotypic class, or the anatomical structure affected)

Genes whose perturbation gives this phenotype (11):
- tor (torso): tor<4> (embryonic stage) PMID:28306063; tor<4> PMID:7915837
- Gsc (Goosecoid): Gsc<05341> PMID:8670808; Gsc<2> PMID:8670808
- aop (anterior open): aop<e2d> (embryonic stage) PMID:8575295
- fkh (fork head): fkh<6> PMID:7671798
- pnt (pointed): pnt<05484> PMID:9205135; pnt<07825> PMID:9205135
- hkb (huckebein): hkb<A321R1> PMID:7671798; hkb<2> PMID:7915837
- sfl (sulfateless): sfl<unspecified> PMID:10421372
- croc (crocodile): croc<5F59> PMID:7915837
- bib (big brain): bib<1> (embryonic stage) PMID:1295737
- shg (shotgun): shg<g317> (embryonic stage) PMID:8598295
- hry (hairy): hry<01620> (embryonic stage) PMID:9205135

Further genes annotated to more specific terms (20):
Dscam1, S, aos, so, Ret, spi, Dr, lab, da, l(3)01728, exd, Pink1, Gfrl, pros, gt, wg, ems, Egfr, N, msn

Phenotype: stomatogastric nervous system
A group of small, interconnected ganglia situated posterior to and between the two brain hemispheres and associated with the pharynx, esophagus and aorta.
Identifier: FBbt:00005096
Parent terms: is a organ system subdivision; part of central nervous system
Child terms with annotated genes: embryonic stomatogastric nervous system (10); embryonic/larval stomatogastric nervous system (10); proventricular ganglion (1); frontal ganglion (8); hypocerebral ganglion (8); frontal connective (2)
